GO term: positive regulation of extracellular exosome assembly
Species: Macaca mulatta
Database: Gene Ontology annotations
Description: Any process that activates or increases the frequency, rate or extent of extracellular vesicular exosome assembly.
Identifier: GO:1903553
Synonyms: up regulation of extracellular vesicular exosome assembly; up-regulation of extracellular vesicular exosome assembly; upregulation of extracellular vesicular exosome assembly
Parent terms: is a positive regulation of organelle assembly; is a regulation of extracellular exosome assembly
Regulates: positively regulates extracellular exosome assembly
Aspect: biological process
Evidence codes: IEA electronic annotation

Genes annotated directly (3):
- SDCBP (syndecan binding protein): involved in, IEA
- PDCD6IP (programmed cell death 6 interacting protein): involved in, IEA
- SDC4 (syndecan 4): involved in, IEA
